# rRNA processing

Organism: Homo sapiens
Source: Harmonizome dataset GO Biological Process Annotations 2023
Set type: biological process
Association: gene-biological process associations from curated gene annotations
Measurement: association by literature curation

Any process involved in the conversion of a primary ribosomal RNA (rRNA) transcript into one or more mature rRNA molecules. (Gene Ontology, GO_0006364)

Genes (102):
- BYSL (bystin like)
- C1D (C1D nuclear receptor corepressor)
- DCAF13 (DDB1 and CUL4 associated factor 13)
- DDX10 (DEAD-box helicase 10)
- DDX27 (DEAD-box helicase 27)
- DDX47 (DEAD-box helicase 47)
- DDX49 (DEAD-box helicase 49)
- DDX52 (DExD-box helicase 52)
- DDX54 (DEAD-box helicase 54)
- DIS3 (DIS3 exosome endoribonuclease and 3'-5' exoribonuclease)
- DKC1 (dyskerin pseudouridine synthase 1)
- EBNA1BP2 (EBNA1 binding protein 2)
- EIF6 (eukaryotic translation initiation factor 6)
- EMG1 (EMG1 N1-specific pseudouridine methyltransferase)
- ERI1 (exoribonuclease 1)
- ESF1 (ESF1 nucleolar pre-rRNA processing protein)
- EXOSC10 (exosome component 10)
- EXOSC2 (exosome component 2)
- EXOSC3 (exosome component 3)
- EXOSC4 (exosome component 4)
- EXOSC5 (exosome component 5)
- EXOSC7 (exosome component 7)
- EXOSC9 (exosome component 9)
- FBL (fibrillarin rRNA 2'-O-methyltransferase)
- IGF2BP3 (insulin like growth factor 2 mRNA binding protein 3)
- LAS1L (LAS1 like ribosome biogenesis factor)
- LSM6 (LSM6 homolog, U6 small nuclear RNA and mRNA degradation associated)
- LYAR (Ly1 antibody reactive)
- MAK16 (MAK16 homolog)
- MPHOSPH10 (M-phase phosphoprotein 10)
- MPHOSPH6 (M-phase phosphoprotein 6)
- MRM1 (mitochondrial rRNA methyltransferase 1)
- MRM2 (mitochondrial rRNA methyltransferase 2)
- MRTO4 (MRT4 homolog, ribosome maturation factor)
- MTREX (Mtr4 exosome RNA helicase)
- NAT10 (N-acetyltransferase 10)
- NEDD4 (NEDD4 E3 ubiquitin protein ligase)
- NHP2 (NHP2 ribonucleoprotein)
- NOB1 (NIN1 (RPN12) binding protein 1 homolog)
- NOC4L (nucleolar complex associated 4 homolog)
- NOL11 (nucleolar protein 11)
- NOL6 (nucleolar protein 6)
- NOL8 (nucleolar protein 8)
- NOL9 (nucleolar protein 9)
- NOLC1 (nucleolar and coiled-body phosphoprotein 1)
- NOP14 (NOP14 nucleolar protein)
- NOP2 (NOP2 nucleolar protein)
- NOP53 (NOP53 ribosome biogenesis factor)
- NOP56 (NOP56 ribonucleoprotein)
- NOP58 (NOP58 ribonucleoprotein)
- NSA2 (NSA2 ribosome biogenesis factor)
- NVL (nuclear VCP like)
- PELP1 (proline, glutamate and leucine rich protein 1)
- PES1 (pescadillo ribosomal biogenesis factor 1)
- PIH1D1 (PIH1 domain containing 1)
- PIH1D2 (PIH1 domain containing 2)
- PIN4 (peptidylprolyl cis/trans isomerase, NIMA-interacting 4)
- POP4 (POP4 ribonuclease P/MRP subunit)
- PRKDC (protein kinase, DNA-activated, catalytic subunit)
- RIOK1 (RIO kinase 1)
- RIOK2 (RIO kinase 2)
- RIOK3 (RIO kinase 3)
- RPL11 (ribosomal protein L11)
- RPL14 (ribosomal protein L14)
- RPL26 (ribosomal protein L26)
- RPL27 (ribosomal protein L27)
- RPL35A (ribosomal protein L35a)
- RPL5 (ribosomal protein L5)
- RPL7 (ribosomal protein L7)
- RPS14 (ribosomal protein S14)
- RPS15 (ribosomal protein S15)
- RPS16 (ribosomal protein S16)
- RPS17 (ribosomal protein S17)
- RPS19 (ribosomal protein S19)
- RPS24 (ribosomal protein S24)
- RPS25 (ribosomal protein S25)
- RPS27 (ribosomal protein S27)
- RPS28 (ribosomal protein S28)
- RPS6 (ribosomal protein S6)
- RPS7 (ribosomal protein S7)
- RRP12 (ribosomal RNA processing 12 homolog)
- RRP15 (ribosomal RNA processing 15 homolog)
- RRP36 (ribosomal RNA processing 36)
- RRP7A (ribosomal RNA processing 7 homolog A)
- RRP7BP (ribosomal RNA processing 7 homolog B, pseudogene)
- RRP9 (ribosomal RNA processing 9, U3 small nucleolar RNA binding protein)
- SART1 (spliceosome associated factor 1, recruiter of U4/U6.U5 tri-snRNP)
- SBDS (SBDS ribosome maturation factor)
- SNU13 (small nuclear ribonucleoprotein 13)
- SPPL2B (signal peptide peptidase like 2B)
- SRFBP1 (serum response factor binding protein 1)
- TFB1M (transcription factor B1, mitochondrial)
- TSR3 (TSR3 ribosome maturation factor)
- UTP15 (UTP15 small subunit processome component)
- UTP20 (UTP20 small subunit processome component)
- UTP4 (UTP4 small subunit processome component)
- WDR18 (WD repeat domain 18)
- WDR3 (WD repeat domain 3)
- WDR36 (WD repeat domain 36)
- WDR55 (WD repeat domain 55)
- WDR74 (WD repeat domain 74)
- XRN2 (5'-3' exoribonuclease 2)

Link: http://amigo.geneontology.org/amigo/term/GO_0006364
